microRNA: mmu-miR-465c-3p
Species: Mus musculus
Database: DIANA-TarBase v9

Targets supported by HITS-CLIP (3):
- Suz12 (SUZ12 polycomb repressive complex 2 subunit)
- Tcof1 (treacle ribosome biogenesis factor 1)
- Tes (testin LIM domain protein)
